# ZNF800 (zinc finger protein 800)

Organism: Homo sapiens
Source: ChEA3 tissue library, innate immunity
Content: genes co-expressed with the factor in samples of this tissue

Co-expressed genes (300):
ELF1, USP15, MCM9, POLK, TPP2, NBPF10, MORC3, VTI1A, ATP11B, ZNF736, ZMYM6, NUFIP2, ZFC3H1, WAPL, MIS18BP1, NCOA3, UBE2D3, RPS6KA3, CLINT1, EIF2A, TRAPPC8, SMG1P2, SCAF11, AL109923.1, MTRR,
BNIP2, SMG1P3, VAMP7, RICTOR, SPTY2D1, UBR2, RASSF5, ZNF655, INTS6L, CCNL1, ZNF430, REL, NUP98, PRKCB, CDC14A, TRIM4, AFTPH, DDI2, INTS6, SH2B3, OTUD4, ZBTB1, TBC1D23, RNF111, ODR4,
KBTBD8, PTPRE, TATDN2P2, PDXDC2P, ZNF805, MBNL1, HNRNPA1P49, FAM217A, RABGGTB, OTULIN, ST7L, RP11-927P21.5, NAF1, BLTP3B, RMC1, MASP2, ZNF100, OSBPL8, RNF6, REPS1, PPP2R5A, NSMAF, LRRFIP1, MTRF1L, FBXO33,
AC093642.5, UBE2J1, ARHGAP15, MRE11, TES, HIVEP1, PDE12, MAP3K5, RNFT1, CCDC18, RASGEF1B, RP13-104F24.1, ZNF267, SRFBP1, TRAPPC10, AMD1, ARK2N, KDM5A, AC092881.1, ACTR3, UTRN, NDEL1, ZNF236, TMED5, RGL4,
RELCH, RP11-632K20.7, WHAMMP3, ZNF468, ZNF141, KLF6, PURB, NOTCH2, CEP152, MOB1A, PHACTR1, ZNF597, OFD1, LPIN1, TAOK3, CHRAC1, QTRT2, ITCH, RP11-34E5.4, MED17, GNA13, TASOR2, SDAD1, PLEKHA2, SPRTN,
PIAS1, TANK, RP11-244H3.4, DHX15, TGS1, ZNF317, DOCK11, KLF10, AP3B1, TYW3, PHACTR2, HERPUD1, USP38, NSUN3, MBNL3, TAGAP, PIBF1, NIN, RP11-288H12.3, ZNF124, TMEM135, UHMK1, CD55, B4GALNT2, USP25,
DMXL1, SRSF11, BZW1P2, COG2, WASHC4, DENND4A, BTAF1, TMF1, CDK12, HSPE1P26, ATP6V0A2, SMG1P1, SETX, WAC, KRR1P1, TMEM161B, SPOPL, MON2, PLEKHM1P1, SERTAD2, RP11-219A15.1, ENTPD7, ING3, TMEM260, TRAM1,
DIS3, CEP192, SBDSP1, MTMR10, PRDX3P1, JMJD1C, BIRC6, RGS17P1, STK17B, DIAPH2, RAB11FIP1, CD46, RNPC3, ACAP2, LONRF3, EDRF1, CNOT2, RP11-252A24.2, FASTKD3, UBXN4, ATOSA, ANKRD44, RC3H1, ZNF808, ZSCAN25,
FAM13B, FBXO9, PGBD2, MCPH1, SYAP1, LINS1, INO80, ZNF615, ZNF852, PLEK, CHUK, MCL1, SLC10A7, CTC-493P15.2, TMX2P1, COPB1, NBPF19, TUT7, RBM44, SRSF2, DPP8, EPB41, JAK1, PFN1P2, WDSUB1,
LRIF1, SRSF7, DDX21, TOPORS, DGKE, FNBP4, MRRF, SYK, HIPK3, DNAH1, CHURC1, PTGER4, P2RX1, ZBTB33, IQGAP1, INSR, ARFGEF2, ZNF567, ASXL2, BHLHE40, NPC1, SLC25A33, ATXN7, HTR5BP, EFR3A,
B3GALNT2, CCDC66, ROCK1, JOSD1, PHKA2, ATAD2B, MTHFD2L, DOCK2, EFCAB14, SRSF6, DCLRE1C, LTV1, RSRP1, RASGRP2, WRN, IKZF1, CAST, HEATR6, TRPM7, ADAT2, RP11-613F22.6, AP4E1, AMMECR1, ARID3B, ECD,
BACH1, XRN2, RP11-488L18.4, BCL10, NCR3LG1, ZNF761, MSL2, NECAP1, GNL3L, NANP, EFCAB13, AQR, SKAP2, INO80D, NIP7, PPHLN1, SEC31A, RRN3P2, SGK1, PTPRC, ITPR1, IL16, RP11-568G11.4, TAS2R18P, PRKAA1
